iModulon: entC-menF-KO iModulon
Species: Escherichia coli K-12 MG1655
Database: iModulonDB, dataset precise278
Function: Accounts for entC and menF knock-outs
Category: Genomic Alterations
Method: independent component analysis of an RNA expression compendium
Expression variance explained: 0.05%

Member genes:
- entC (b0593): isochorismate synthase EntC [Coenzyme transport and metabolism]
- menD (b2264): 2-succinyl-5-enolpyruvyl-6-hydroxy-3-cyclohexene-1-carboxylate synthase [Coenzyme transport and metabolism]
- menF (b2265): isochorismate synthase MenF [Coenzyme transport and metabolism]
